Gene set: elk1
Species: Homo sapiens
Database: Harmonizome dataset GeneRIF Biological Term Annotations
Description: ELK1, member of ETS oncogene family. This gene is a member of the Ets family of transcription factors and of the ternary complex factor (TCF) subfamily. Proteins of the TCF subfamily form a ternary complex by binding to the the serum response factor and the serum response element in the promoter of the c-fos proto-oncogene. The protein encoded by this gene is a nuclear target for the ras-raf-MAPK signaling cascade. This gene produces multiple isoforms by using alternative translational start codons and by alternative splicing. Related pseudogenes have been identified on chromosomes 7 and 14. [provided by RefSeq, Mar 2012] (NCBI Entrez Gene Database, 2002)
Set type: biological term
Association: gene-biological term associations from literature-supported statements describing functions of genes
Measurement: association by literature curation

Genes (75):
- AR (androgen receptor)
- ATF4 (activating transcription factor 4)
- ATF5 (activating transcription factor 5)
- AURKA (aurora kinase A)
- BLVRA (biliverdin reductase A)
- BRAF (B-Raf proto-oncogene, serine/threonine kinase)
- CIP2A (cellular inhibitor of PP2A)
- DDIT3 (DNA damage inducible transcript 3)
- EGF (epidermal growth factor)
- EGR1 (early growth response 1)
- ELK1 (ETS transcription factor ELK1)
- EPAS1 (endothelial PAS domain protein 1)
- ETS1 (ETS proto-oncogene 1, transcription factor)
- ETV4 (ETS variant transcription factor 4)
- FADS2 (fatty acid desaturase 2)
- FBXO25 (F-box protein 25)
- FCGR3A (Fc gamma receptor IIIa)
- FCGR3B (Fc gamma receptor IIIb)
- FGF2 (fibroblast growth factor 2)
- FOS (Fos proto-oncogene, AP-1 transcription factor subunit)
- FOSL1 (FOS like 1, AP-1 transcription factor subunit)
- FUT1 (fucosyltransferase 1 (H blood group))
- GABPA (GA binding protein transcription factor subunit alpha)
- GHSR (growth hormone secretagogue receptor)
- GRPR (gastrin releasing peptide receptor)
- HLX (H2.0 like homeobox)
- IGF1R (insulin like growth factor 1 receptor)
- IGFBP3 (insulin like growth factor binding protein 3)
- IL10 (interleukin 10)
- INS (insulin)
- JUN (Jun proto-oncogene, AP-1 transcription factor subunit)
- KMT2A (lysine methyltransferase 2A)
- KRAS (KRas proto-oncogene, GTPase)
- MAD2L2 (mitotic arrest deficient 2 like 2)
- MAPK1 (mitogen-activated protein kinase 1)
- MAPK3 (mitogen-activated protein kinase 3)
- MAPK8 (mitogen-activated protein kinase 8)
- MAPK9 (mitogen-activated protein kinase 9)
- MCL1 (MCL1 apoptosis regulator, BCL2 family member)
- MED23 (mediator complex subunit 23)
- MIR200B (microRNA 200b)
- MIRLET7A1 (microRNA let-7a-1)
- MISO1 (mitochondrial inner membrane subdomain organizer 1)
- MMP13 (matrix metallopeptidase 13)
- MMP2 (matrix metallopeptidase 2)
- MMP9 (matrix metallopeptidase 9)
- MZF1 (myeloid zinc finger 1)
- NFKB1 (nuclear factor kappa B subunit 1)
- NOS2 (nitric oxide synthase 2)
- NR1I3 (nuclear receptor subfamily 1 group I member 3)
- PADI4 (peptidyl arginine deiminase 4)
- PAK1 (p21 (RAC1) activated kinase 1)
- PIN1 (peptidylprolyl cis/trans isomerase, NIMA-interacting 1)
- PLCG1 (phospholipase C gamma 1)
- PRKCA (protein kinase C alpha)
- PRKCD (protein kinase C delta)
- PRKCH (protein kinase C eta)
- PTK2 (protein tyrosine kinase 2)
- PTPRZ1 (protein tyrosine phosphatase receptor type Z1)
- RIT1 (Ras like without CAAX 1)
- RPS6KA1 (ribosomal protein S6 kinase A1)
- RUNX1 (RUNX family transcription factor 1)
- SENP1 (SUMO specific peptidase 1)
- SENP2 (SUMO specific peptidase 2)
- SENP3 (SUMO specific peptidase 3)
- SERPINE1 (serpin family E member 1)
- SLPI (secretory leukocyte peptidase inhibitor)
- SLU7 (spliceosome associated SLU7)
- SRF (serum response factor)
- TBP (TATA-box binding protein)
- TNF (tumor necrosis factor)
- TNFRSF10B (TNF receptor superfamily member 10b)
- UBE2I (ubiquitin conjugating enzyme E2 I)
- VIL1 (villin 1)
- ZFP36 (ZFP36 zinc finger CCCH-type)
